GO term: cellular response to BMP stimulus
Species: Rattus norvegicus
Database: Gene Ontology annotations
Description: Any process that results in a change in state or activity of a cell (in terms of movement, secretion, enzyme production, gene expression, etc.) as a result of a bone morphogenetic protein (BMP) stimulus.
Identifier: GO:0071773
Synonyms: cellular response to bone morphogenetic protein stimulus
Parent terms: is a cellular response to growth factor stimulus; is a response to BMP
Child terms with annotated genes: BMP signaling pathway (91)
Aspect: biological process
Evidence codes: IEA electronic annotation; IEP expression pattern; IMP mutant phenotype; ISO sequence orthology; ISS sequence or structural similarity

Genes annotated directly (9):
- Bmp2 (bone morphogenetic protein 2): involved in, IEP PMID:9246083; ISO
- Bmp4 (bone morphogenetic protein 4): involved in, IEP PMID:9246083; IEA; ISO
- Dlx1 (distal-less homeobox 1): involved in, ISS; ISO
- Fn1 (fibronectin 1): involved in, IEP PMID:12619935
- Kcnd3 (potassium voltage-gated channel subfamily D member 3): involved in, IMP PMID:23747723
- Nog (noggin): acts upstream of or within, ISO | involved in, IEP PMID:21238590
- Spint1 (serine peptidase inhibitor, Kunitz type 1): involved in, IEP PMID:23409135
- Spint2 (serine peptidase inhibitor, Kunitz type, 2): involved in, IEP PMID:23409135
- Tnmd (tenomodulin): involved in, IEP PMID:21412429

Genes annotated directly: involved in, IEA; ISO (8):
Adamts12, Bmp6, Bmp7, Bmpr1a, Gdf2, Heyl, Tmem100, Vstm2a

Genes annotated directly: involved in, ISO (11):
Acvr1, Acvr2a, Acvrl1, Adamts7, Bmpr1b, Bmpr2, Hjv, Mir30b, Nfix, Scx, Sfrp1

Genes annotated directly: acts upstream of or within, ISO (8):
Alpi Bglap Col2a1 Ext1 Gata3 Gata5 Gata6 Phox2b

Further genes annotated to more specific terms (75):
- Acvr2b (activin A receptor type 2B)
- Amhr2 (anti-Mullerian hormone receptor type 2)
- Atf2 (activating transcription factor 2)
- Bmp10 (bone morphogenetic protein 10)
- Bmp5 (bone morphogenetic protein 5)
- Bmp8b (bone morphogenetic protein 8b)
- Bmper (BMP-binding endothelial regulator)
- Chrd (chordin)
- Chrdl1 (chordin-like 1)
- Comp (cartilage oligomeric matrix protein)
- Ddx5 (DEAD-box helicase 5)
- Dlx3 (distal-less homeobox 3)
- Dlx5 (distal-less homeobox 5)
- Dsg4 (desmoglein 4)
- Ecsit (ECSIT signaling integrator)
- Egr1 (early growth response 1)
- Etv2 (ETS variant transcription factor 2)
- Fst (follistatin)
- Gdf3 (growth differentiation factor 3)
- Gdf5 (growth differentiation factor 5)
- Gdf6 (growth differentiation factor 6)
- Gdf7 (growth differentiation factor 7)
- Hfe (homeostatic iron regulator)
- Hivep1 (HIVEP zinc finger 1)
- Id1 (inhibitor of DNA binding 1)
- Lef1 (lymphoid enhancer binding factor 1)
- Lefty1 (left right determination factor 1)
- Lefty2 (Left-right determination factor 2)
- Mapk3 (mitogen activated protein kinase 3)
- Megf8 (multiple EGF-like-domains 8)
- Mir122 (microRNA 122)
- Mir125a (microRNA 125a)
- Mir147 (microRNA 147)
- Mir21 (microRNA 21)
- Mir210 (microRNA 210)
- Mir23a (microRNA 23a)
- Mirlet7a-2 (microRNA let-7a-2)
- Mirlet7a1 (microRNA let-7a-1)
- Mirlet7b (microRNA let-7b)
- Mirlet7c-2 (microRNA let-7a-3)
- Mirlet7d (microRNA let-7d)
- Mirlet7f-1 (microRNA let7f-1)
- Mirlet7f-1os (microRNA let7f-1, opposite strand)
- Mirlet7f2 (microRNA let-7f-2)
- Msx1 (msh homeobox 1)
- Msx2 (msh homeobox 2)
- Nfia (nuclear factor I/A)
- Pdcd4 (programmed cell death 4)
- Pou5f1 (POU class 5 homeobox 1)
- Pparg (peroxisome proliferator-activated receptor gamma)
- Rgma (repulsive guidance molecule BMP co-receptor a)
- Rgmb (repulsive guidance molecule BMP co-receptor b)
- Ror2 (receptor tyrosine kinase-like orphan receptor 2)
- Runx2 (RUNX family transcription factor 2)
- Sack1g (scaffolding CK1 anchoring protein G)
- Scube1 (signal peptide, CUB domain and EGF like domain containing 1)
- Scube2 (signal peptide, CUB domain and EGF like domain containing 2)
- Scube3 (signal peptide, CUB domain and EGF like domain containing 3)
- Slc39a5 (solute carrier family 39 member 5)
- Smad1 (SMAD family member 1)
- Smad4 (SMAD family member 4)
- Smad5 (SMAD family member 5)
- Smad6 (SMAD family member 6)
- Smad9 (SMAD family member 9)
- Smpd3 (sphingomyelin phosphodiesterase 3)
- Smurf1 (SMAD specific E3 ubiquitin protein ligase 1)
- Sostdc1 (sclerostin domain containing 1)
- Tgfbr3 (transforming growth factor beta receptor 3)
- Tmem119 (transmembrane protein 119)
- Twsg1 (twisted gastrulation BMP signaling modulator 1)
- Usp15 (ubiquitin specific peptidase 15)
- Usp9x (ubiquitin specific peptidase 9, X-linked)
- Vsir (V-set immunoregulatory receptor)
- Zcchc12 (zinc finger CCHC-type containing 12)
- Znf8 (zinc finger protein 8)
